GO term: cellulase activity
Species: Escherichia coli K-12
Database: Gene Ontology annotations
Description: Catalysis of the endohydrolysis of (1->4)-beta-D-glucosidic linkages in cellulose, lichenin and cereal beta-D-glucans.
Identifier: GO:0008810
Parent terms: is a hydrolase activity, hydrolyzing O-glycosyl compounds
Aspect: molecular function
Evidence codes: IDA direct assay; IEA electronic annotation

Genes annotated directly (1):
- bcsZ (endo-1,4-D-glucanase): enables, IDA PMID:10102357; IEA
